Gene list: G08110WX
Species: Homo sapiens
Database: Enrichr library GlyGen Glycosylated Proteins 2022
Set type: proteins carrying a glycan
Resource: https://www.glygen.org/

Genes (25):
TF, NPNT, MMP1, CSN1S1, SSR1, F2, ASPN, OLFML3, THBS1, PIGR, PLAT, PROC, LTF, POSTN, KNG1, WFDC2, PIP, GFRA1, PTGDS, KLK3, CLU, CPD, BGN, PAEP, TMEM87A
